Therapeutic Target Database, literature-reported target

Drugs by highest clinical status
Investigative: ISIS 112000; ISIS 112022; ISIS 112019; ISIS 112005; ISIS 112002; ISIS 112023; ISIS 111992; ISIS 112003; ISIS 111997; ISIS 112004; ISIS 112001; ISIS 112024; ISIS 112020; ISIS 111993; ISIS 112021

Function: May bind to specific miRNA hairpins. Involved in the packaging of pre-mRNA into hnRNP particles, transport of poly(A) mRNA from the nucleus to the cytoplasm and may modulate splice site selection.
Class: mRNA target
Synonyms: hnRNP core protein A1 (mRNA); hnRNP A1 (mRNA); Single-strand RNA-binding protein (mRNA); Heterogeneous nuclear ribonucleoprotein A1 (mRNA); Helix-destabilizing protein (mRNA); HNRPA1 (mRNA)
Gene: HNRNPA1
Target: hnRNP A1 messenger RNA (HNRNPA1 mRNA)
